Set: Myoclonus ataxia
Species: Homo sapiens
Database: Enrichr library Rare Diseases GeneRIF ARCHS4 Predictions
Set type: genes associated with a disease
Resource: https://www.ncbi.nlm.nih.gov/gene/about-generif

Genes (200):
SNPH, BCL2L2, FAIM2, CA11, VAMP2, PPP2R5B, MAPK8IP2, APBB1, IQSEC2, ATP13A2, APLP1, LMTK3, APP, RPH3A, BRSK1, ACAP3, SNAP91, FBXL16, VSNL1, DNAJB2, FAM163B, SCAMP5, KIAA0513, SYP, DNM1,
TMEM151B, AGAP3, TOM1L2, FAM168A, GNB1, NPTX1, CAMTA2, SEPTIN4, PPP3R1, ATP2B2, PI4KA, RALGDS, MAP1A, STMN3, NDRG4, MAP3K10, KLC2, YWHAH, NCDN, PDZD4, GABRA1, SLC17A7, STXBP1, PPP2R2C, CALM3,
YWHAG, TPPP, DIRAS2, MAPRE3, CNTNAP1, CRTC1, DNAJC6, NYAP1, STX1B, IGSF8, GDI1, PPFIA4, PKD1, NGEF, MTCL2, CAMKK2, ATP1A3, FBXO41, ATP6V0A1, ADAM11, CLSTN3, SYN2, CPLX1, PHYHIP, SYNGR1,
KIF5A, RAB6B, CLIP2, KCNT1, SREBF2, SBF1, DYNLL2, SLC22A17, NRXN2, RAB3A, PNMA8B, MINK1, ABCA2, SEPTIN5, CHN1, TEF, ATP2B3, KCNC3, KCTD2, CAMK2A, RAP1GAP, NPTXR, B3GAT1, SYN1, SLC1A2,
MAPK8IP1, NAPB, SLC6A17, THRA, ADORA1, KCNJ4, LYNX1, FAM131B, GRIN1, SV2A, BSN, ADGRL1, GABRD, IDS, MPRIP, TMEM59L, NACC2, PAQR6, SLC12A5, LGI3, GPRC5B, SYT1, CADM4, KNDC1, DLG4,
SPTBN2, AGAP2, RIMS3, GAS7, ARHGEF25, PTPA, CTIF, RNF187, ZC3H7B, ABR, PACSIN1, SV2B, TOLLIP, NLGN2, JPH3, CPLX2, EPB41L1, PIP5K1C, CAMK2B, SPTAN1, SULT4A1, NCS1, PCDHGC5, MAP4, CDC42BPB,
NDRG2, ADGRB2, DYNC1H1, FAM168B, CASKIN1, GABBR1, KCNA2, PRKAR1B, TAOK2, CADM3, KIF3C, DIRAS1, HCN2, ARF3, RASGRF1, RUNDC3A, GIT1, MEGF8, SNAP25, DCTN1, MAPK8IP3, MTURN, KCNC1, KCNJ9, CEND1,
ATXN7L3, TUBB4A, SLC25A23, KIF1A, GNAO1, PSD, KCNS1, HPCAL4, ASPNAT, SPTBN4, AK5, PLEKHM2, DAB2IP, UNC5A, ARHGAP35, PLEKHB1, SNCB, MTSS2, RP5-1187M17.10, SLC8A2, PRRC2B, TNPO2, CLIP3, PPFIA3, UNC13A
